microRNA set: clathrin-dependent endocytosis (GO:0072583)
Species: Mus musculus
Database: miEAA, GO Annotations indirect mature

microRNAs (61):
mmu-miR-10a-5p, mmu-miR-10b-5p, mmu-miR-1192, mmu-miR-1195, mmu-miR-1199-5p, mmu-miR-124-3p, mmu-miR-124-5p, mmu-miR-126a-3p, mmu-miR-129-1-3p, mmu-miR-129-2-3p, mmu-miR-149-5p, mmu-miR-153-3p, mmu-miR-15a-5p, mmu-miR-17-5p, mmu-miR-181a-5p, mmu-miR-1896, mmu-miR-191-5p, mmu-miR-1927, mmu-miR-1929-5p, mmu-miR-1930-5p, mmu-miR-1958, mmu-miR-1983, mmu-miR-19b-3p, mmu-miR-223-3p, mmu-miR-24-3p,
mmu-miR-26a-5p, mmu-miR-297a-5p, mmu-miR-301b-3p, mmu-miR-3065-5p, mmu-miR-3074-2-3p, mmu-miR-3082-5p, mmu-miR-3087-3p, mmu-miR-3089-5p, mmu-miR-30e-5p, mmu-miR-3109-3p, mmu-miR-324-3p, mmu-miR-339-5p, mmu-miR-340-5p, mmu-miR-3470b, mmu-miR-34a-3p, mmu-miR-34a-5p, mmu-miR-362-5p, mmu-miR-412-3p, mmu-miR-425-5p, mmu-miR-431-5p, mmu-miR-466f-3p, mmu-miR-466i-3p, mmu-miR-466m-3p, mmu-miR-466o-3p, mmu-miR-495-3p,
mmu-miR-541-5p, mmu-miR-665-3p, mmu-miR-669e-5p, mmu-miR-694, mmu-miR-702-3p, mmu-miR-706, mmu-miR-709, mmu-miR-758-3p, mmu-miR-7b-5p, mmu-miR-804, mmu-miR-9-5p
